B-cell lymphomas
Homo sapiens, Enrichr library Rare Diseases GeneRIF ARCHS4 Predictions

Set type: genes associated with a disease
Resource: https://www.ncbi.nlm.nih.gov/gene/about-generif

Genes (200):
STAT5B, NADK, CORO7, PRKCD, CARD11, MPEG1, RIN3, KDM2A, NCF1C, ARHGAP4, RASGRP2, ARHGAP27, NFKB2, UBALD2, TAGAP, NCF1B, TRIM25, TCIRG1, ARID5A, TNIP1, BCL3, DENND4B, LRCH4, DOCK8, NBEAL2,
PIK3AP1, ADAM8, RUNX3, ADAR, PILRA, ITGAX, EVI2B, IL17RA, PIK3CD, EHBP1L1, GMIP, STK40, LCP2, ELL, RPS6KA1, DENND1C, CDC42SE1, ARRB2, ZC3H12A, GPSM3, HCK, SUN2, TAP1, PPM1M, MSN,
GAK, MOB3A, NCF1, PTPN6, NFKB1, LILRB3, CCDC88C, XPO6, SH3BP1, ADCY7, KLF13, N4BP1, NLRC5, HLA-A, PIK3R5, FMNL1, PSD4, PLCB2, PLEKHA2, AKNA, SLC15A3, CYTH4, TLN1, FGR, CD4,
ALOX5, MLLT6, ABCA7, NOD2, LCP1, AOAH, HELZ2, RAB35, STAT6, CD53, MYO1F, GBP2, PLEKHO2, LILRB2, NCF2, UNC93B1, LYN, CARMIL2, CD37, TNFRSF14, IL10RA, AP5B1, ARHGAP25, CORO1A, OGFR,
APOBR, GRK6, TRAPPC10, CSF2RB, SMAP2, LILRB1, DOK3, CTSS, NCKAP1L, MX2, GRK2, RNF19B, HCLS1, CSK, SSH2, HLA-B, PPP1R18, ADGRE2, IL4R, SEPTIN9, RASSF5, MAN2B1, MGAT1, TGFB1, CRTC2,
CD48, ARHGAP30, THEMIS2, TEP1, ARHGEF2, CHST11, TRAF1, TLR2, RELB, FBRS, SLC12A6, SASH3, PARVG, RAPGEF1, LITAF, CYTH1, ARAP1, FNBP1, MCL1, IRF1, MAPKAPK2, ZDHHC18, ADGRE5, WAS, KDM6B,
PTPRC, PIM3, LAPTM5, PRMT2IP, PACS1, TLR8, ETS1, EML3, SIPA1, HLA-E, WIPF1, CCDC88B, LGALS9, TNFRSF1B, RHOG, PARP10, ATP2A3, PTK2B, OSCAR, APBB1IP, ELF4, TNFAIP2, ARHGEF1, DOCK2, GNAI2,
SMCR8, TMC8, STXBP2, STX11, STK4, TFEB, EFHD2, IRF5, EHD1, SBNO2, DNM2, ARHGAP45, RELT, MYO1G, TMEM127, TMC6, LSP1, VAV1, PPP6R1, VASP, IKZF1, MYO9B, FAM53B, RASAL3, TYK2
